Disease: autosomal dominant intellectual developmental disorder 66
Species: Caenorhabditis elegans
Database: Alliance of Genome Resources disease annotations
Description: An autosomal dominant intellectual developmental disorder characterized by global developmental delay with mildly to moderately impaired intellectual development and mild speech delay that has material basis in heterozygous mutation in the ATP2B1 gene on chromosome 12q21.
Identifier: DOID:0061039
Synonyms: ATP2B1-RELATED DISORDER; autosomal dominant mental retardation 66; MRD66
Parent terms: is a autosomal dominant intellectual developmental disorder
Evidence codes: IEA electronic annotation

Associated genes (3):
- mca-1 (Plasma membrane calcium-transporting ATPase mca-1): implicated via orthology, IEA based on ATP2B1 (Hsa)
- mca-2 (Calcium-transporting ATPase): implicated via orthology, IEA based on ATP2B1 (Hsa)
- mca-3 (Calcium-transporting ATPase): implicated via orthology, IEA based on ATP2B1 (Hsa)
